Relations of Homo sapiens HSPB8 in MSigDB transcription factor motif sets, through Pathway Commons

HSPB8 has its expression controlled by BACH1; BACH2; HSF1; HSF2; JUN; MAFG; NFE2; PITX2; TCF3.